PMC5838208-12539 2018 285 MOESM2 ESM.xlsx-TSS regions-At Least High Up Methylated TSS Regions
Homo sapiens, Enrichr library Rummagene signatures

Study: PMC5838208
Set type: gene sets mined from supplementary tables of open-access papers
Resource: https://rummagene.com/

Labelled up (52):
ACOX2, ALOX15B, ANGPT2, CABCOCO1, CATSPERT, CCDC81, CFAP44, CMYA5, CNKSR1, CRHBP, CRISP2, CYP26C1, DHX32, FGF7, FOXD4, FOXD4L1, FOXD4L3, FOXD4L4, FOXD4L5, FOXD4L6, GPR75, HORMAD2, HTRA4, IFI44L, KCNE4,
KRTCAP3, MFSD6L, MTMR7, MYCT1, NNAT, OXT, PCDHGA6, PSMA8, REP15, RHCE, RHD, RSPH10B, RSPH10B2, SCG5, SCGN, SIAH3, SLC38A4, SPACA1, TAGLN, TVP23A, UPB1, ZNF454, ZNF486, ZNF506, ZNF679,
ZNF722, ZNF735
